GTF2B (Homo sapiens): relations recorded in curated interaction databases

GTF2B interacts with ACTA1 (HPRD) [PMID 11780067]; ACTL6A (HPRD) [PMID 11780067]; ADRB2 (IntAct/BioGRID) [PMID 28298427]; ALKBH2 (BioGRID) [PMID 26344197]; AMY1A (IntAct/BioGRID) [PMID 26186194, 28514442, 33961781]; AMY1B (IntAct/BioGRID) [PMID 26186194, 28514442, 33961781]; AMY1C (IntAct/BioGRID) [PMID 26186194, 28514442, 33961781]; ANXA8 (IntAct) [PMID 32814053]; APOA1 (BIND) [PMID 15897875]; APP (IntAct) [PMID 32814053]; ARC (HPRD) [PMID 11780067]; ASCL4 (IntAct) [PMID 32814053]; ATF4 (BioGRID) [PMID 9295363]; ATM (BIND) [PMID 15897875]; BAHD1 (IntAct) [PMID 32814053]; BAX (BIND) [PMID 15710329]; BCL3 (BioGRID/HPRD) [PMID 9812988]; BIRC2 (BIND) [PMID 15897875]; BIRC3 (BIND) [PMID 15897875]; BRD4 (IntAct/BioGRID) [PMID 9311902, 22761572, 32416067]; C14orf93 (IntAct) [PMID 32814053]; CBLB (IntAct) [PMID 32814053]; CBX2 (IntAct) [PMID 32814053]; CCND1 (BIND) [PMID 15897875]; CCNH (IntAct) [PMID 33707221].
GTF2B interacts with CD82 (BIND) [PMID 15897875]; CDK7 (IntAct) [PMID 33707221]; CIITA (BioGRID) [PMID 9177216]; COG8 (HPRD) [PMID 11149922]; CREBBP (IntAct/BioGRID) [PMID 10196247, 11782371, 11864601]; CSNK1D (IntAct) [PMID 32814053]; CST1 (IntAct/BioGRID) [PMID 26186194, 28514442, 33961781]; CST2 (IntAct/BioGRID) [PMID 26186194, 28514442, 33961781]; CST4 (IntAct/BioGRID) [PMID 26186194, 28514442, 33961781]; CSTF3 (BIND) [PMID 15897875]; CTBP1 (BioGRID) [PMID 11959865]; CTDP1 (BioGRID/HPRD) [PMID 9765293, 17643375]; CTSD (BIND) [PMID 15897875]; DCAF8 (IntAct) [PMID 32814053]; DDB2 (BIND) [PMID 15897875]; DDX20 (HPRD) [PMID 11149922]; DEPDC7 (IntAct/BioGRID) [PMID 21988832]; DHX15 (DIP) [PMID 18562274]; DHX9 (BioGRID/HPRD) [PMID 11149922]; DLG2 (BIND) [PMID 15897875]; DRAP1 (IntAct/BioGRID) [PMID 25416956, 32296183]; DUSP6 (BioGRID) [PMID 27432908]; EFTUD2 (BioGRID) [PMID 28515276]; EHD1 (BIND) [PMID 15897875]; ENG (IntAct/BioGRID) [PMID 31540324].
GTF2B interacts with EP300 (BIND/IntAct/BioGRID/HPRD) [PMID 8621548, 10330164]; ERCC2 (IntAct/DIP) [PMID 27193682, 33707221]; ERCC3 (IntAct/DIP) [PMID 18562274, 27193682, 33707221]; ESR1 (BioGRID/HPRD) [PMID 7641693, 9259327]; FAM98C (IntAct) [PMID 32814053]; FAM9A (IntAct) [PMID 32814053]; FBL (BioGRID) [PMID 26344197]; FBXO25 (BioGRID) [PMID 23940030]; FGF4 (BIND) [PMID 15897875]; FHIP1B (IntAct) [PMID 34882091]; FLI1 (BIND) [PMID 15897875]; FLRT1 (BIND) [PMID 15897875]; FOSL1 (BIND) [PMID 15897875]; FOXF2 (BioGRID/HPRD) [PMID 9722567]; GAL (BIND) [PMID 15897875]; GEMIN2 (HPRD) [PMID 11149922]; GOLGA6L9 (IntAct/BioGRID) [PMID 32296183]; GSTP1 (BIND) [PMID 15897875]; GTF2A1 (IntAct/DIP/HPRD) [PMID 11780067, 27193682, 33707221]; GTF2A2 (IntAct/DIP) [PMID 27193682, 33707221]; GTF2E1 (IntAct/DIP/BioGRID/HPRD) [PMID 9159119, 9765293, 11113176, 11780067, 25492609, 27193682 and 1 more]; GTF2E2 (IntAct/DIP/BioGRID/HPRD) [PMID 11113176, 11780067, 12665589, 27193682, 33707221]; GTF2F1 (IntAct/DIP/BioGRID/HPRD) [PMID 8662660, 9159119, 9765293, 11183778, 11780067, 16878124 and 2 more]; GTF2F2 (IntAct/DIP/BioGRID/HPRD) [PMID 8662660, 16878124, 18562274, 26344197, 27193682, 33707221]; GTF2H1 (BIND/IntAct/DIP/HPRD) [PMID 9765293, 15897875, 18562274, 33707221].
GTF2B interacts with GTF2H2 (IntAct/DIP) [PMID 27193682, 33707221]; GTF2H3 (IntAct/DIP) [PMID 27193682, 33707221]; GTF2H4 (IntAct/DIP/BioGRID/HPRD) [PMID 9159119, 11780067, 27193682, 33707221]; GTF2H5 (IntAct/DIP) [PMID 27193682, 33707221]; H2BC10 (BioGRID) [PMID 34079125]; H2BC4 (BioGRID) [PMID 34079125]; H2BC6 (BioGRID) [PMID 34079125]; H2BC7 (BioGRID) [PMID 34079125]; H2BC8 (BioGRID) [PMID 34079125]; HBB (BIND) [PMID 15897875]; HBE1 (BIND) [PMID 15897875]; HES4 (IntAct) [PMID 32814053]; HMGCL (IntAct/BioGRID) [PMID 21988832]; HNF1A (BIND) [PMID 14988562]; HNF4A (BIND/BioGRID) [PMID 9792714, 14988562]; HSF1 (BioGRID/HPRD) [PMID 11005381]; IGF2 (BIND) [PMID 15897875]; IGF2-AS (BIND) [PMID 15897875]; IGHA1 (IntAct) [PMID 28514442]; IGKC (IntAct) [PMID 28514442]; IK (IntAct) [PMID 32814053]; IKZF1 (BioGRID/HPRD) [PMID 11959865]; INTS1 (DIP) [PMID 18562274]; INTS10 (DIP) [PMID 18562274]; INTS12 (DIP) [PMID 18562274].
GTF2B interacts with INTS2 (DIP) [PMID 18562274]; INTS6 (DIP) [PMID 18562274]; JADE3 (IntAct) [PMID 32814053]; JAK3 (IntAct/BioGRID) [PMID 21988832]; JCHAIN (IntAct/BioGRID) [PMID 28514442, 33961781]; JUN (BioGRID/HPRD) [PMID 7848298]; KLF15 (IntAct) [PMID 32814053]; KLF5 (BioGRID) [PMID 9089417]; LMO1 (BIND) [PMID 15897875]; LPIN1 (IntAct) [PMID 32814053]; LRRK2 (IntAct) [PMID 31046837]; LSM4 (BioGRID) [PMID 22939629]; LSM5 (BioGRID) [PMID 22939629]; LTN1 (BioGRID) [PMID 29540532]; MAPT (IntAct) [PMID 35063084]; MCM2 (HPRD) [PMID 12392551]; MECP2 (BioGRID) [PMID 10756192]; MED1 (BioGRID/HPRD) [PMID 11780067, 18391015]; MED10 (IntAct) [PMID 33707221]; MED11 (IntAct/BioGRID) [PMID 33707221, 35271311]; MED14 (IntAct/BioGRID) [PMID 33707221, 35271311]; MED15 (IntAct) [PMID 33707221]; MED16 (IntAct) [PMID 33707221]; MED17 (IntAct/DIP) [PMID 18562274, 33707221]; MED18 (IntAct) [PMID 33707221].
GTF2B interacts with MED19 (IntAct/BioGRID) [PMID 33707221, 35271311]; MED20 (IntAct) [PMID 33707221]; MED21 (IntAct/BioGRID/HPRD) [PMID 9315662, 11780067, 33707221, 35271311]; MED22 (IntAct) [PMID 33707221]; MED23 (IntAct) [PMID 33707221]; MED24 (IntAct) [PMID 33707221]; MED25 (IntAct) [PMID 33707221]; MED27 (IntAct/DIP) [PMID 18562274, 33707221]; MED28 (IntAct/BioGRID) [PMID 33707221, 35271311]; MED29 (IntAct) [PMID 33707221]; MED30 (IntAct) [PMID 33707221]; MED31 (IntAct) [PMID 33707221]; MED4 (IntAct/BioGRID) [PMID 25281560, 33707221, 35271311]; MED6 (IntAct) [PMID 33707221]; MED7 (IntAct) [PMID 33707221]; MED8 (IntAct) [PMID 33707221]; MED9 (IntAct/BioGRID) [PMID 33707221, 35271311]; MEN1 (BIND) [PMID 15897875]; MKX (BioGRID) [PMID 19235719]; MLC1 (IntAct) [PMID 32814053]; MLXIPL (BioGRID) [PMID 34461288]; MMP1 (BIND) [PMID 15897875]; MNAT1 (IntAct) [PMID 33707221]; MRPL23 (BIND) [PMID 15897875]; MUC7 (IntAct/BioGRID) [PMID 26186194, 28514442, 33961781].
GTF2B interacts with MYC (IntAct) [PMID 32814053]; MYH11 (IntAct) [PMID 19328794]; MYL12B (IntAct) [PMID 19328794]; NAP1L1 (BioGRID) [PMID 26344197]; NCAM1 (BIND) [PMID 15897875]; NCBP3 (IntAct) [PMID 26382858]; NCOA1 (BioGRID) [PMID 8754792]; NCOA3 (HPRD) [PMID 9267036]; NCOA4 (BioGRID) [PMID 9892017]; NCOR1 (BioGRID) [PMID 9611234]; NELFA (DIP) [PMID 18562274]; NELFB (DIP) [PMID 18562274]; NELFCD (DIP) [PMID 18562274]; NELFE (DIP) [PMID 18562274]; NME2P1 (BioGRID) [PMID 26186194, 33961781]; NOLC1 (HPRD) [PMID 12167624]; NR1D2 (BioGRID) [PMID 9611234]; NR2F1 (IntAct/BioGRID/HPRD) [PMID 1517211, 8551580]; NR5A1 (BioGRID/HPRD) [PMID 10478848]; NSUN2 (BioGRID) [PMID 26344197]; NUP98 (BIND) [PMID 15897875]; NVL (IntAct) [PMID 32814053]; NXF1 (BioGRID) [PMID 7707528]; OXSM (IntAct/BioGRID) [PMID 26186194, 28514442]; PBX4 (IntAct) [PMID 32814053].
GTF2B interacts with PC (BIND) [PMID 15897875]; PHF19 (IntAct) [PMID 32814053]; PIGR (IntAct/BioGRID) [PMID 26186194, 28514442, 33961781]; PKP2 (BioGRID) [PMID 11416169]; PLEKHA4 (BioGRID) [PMID 31091453]; PLEKHB1 (BIND) [PMID 15897875]; PML (BioGRID) [PMID 34795231]; POLR2A (IntAct/DIP/BioGRID/HPRD) [PMID 9159119, 9765293, 17643375, 18562274, 27193682, 33707221 and 1 more]; POLR2B (IntAct/DIP/BioGRID) [PMID 18562274, 27193682, 33707221, 35271311]; POLR2C (IntAct/DIP/BioGRID) [PMID 18562274, 27193682, 33707221, 35271311]; POLR2D (IntAct/DIP/BioGRID) [PMID 27193682, 33707221, 35271311, 35831314]; POLR2E (IntAct/DIP/BioGRID) [PMID 9054408, 18562274, 27193682, 32814053, 33707221, 35271311]; POLR2F (IntAct/DIP/BioGRID) [PMID 26496610, 27193682, 33707221, 35271311]; POLR2G (IntAct/DIP/BioGRID) [PMID 26496610, 27193682, 33707221, 35271311, 35831314]; POLR2H (IntAct/DIP/BioGRID) [PMID 17643375, 18562274, 27193682, 33707221, 35271311]; POLR2I (IntAct/DIP/BioGRID) [PMID 27193682, 33707221, 35271311]; POLR2J (IntAct/DIP/BioGRID) [PMID 15282305, 17643375, 18562274, 27193682, 33707221, 35271311]; POLR2K (IntAct/DIP/BioGRID) [PMID 27193682, 33707221, 35271311]; POLR2L (IntAct/DIP) [PMID 27193682, 33707221]; POLR3A (BioGRID) [PMID 11416169]; POU3F2 (BIND/IntAct/BioGRID/HPRD) [PMID 11029584]; PPIA (BioGRID) [PMID 26186194, 28514442, 33961781]; PRB1 (BioGRID) [PMID 26186194, 28514442, 33961781]; PRB2 (IntAct) [PMID 28514442]; PRCP (BIND) [PMID 15897875].
GTF2B interacts with PRMT5 (DIP) [PMID 18562274]; PRPF18 (BioGRID) [PMID 26344197]; PSMA3 (BioGRID) [PMID 22079093]; PSMB9 (BioGRID) [PMID 35831314]; PSMC2 (BioGRID/HPRD) [PMID 11118327]; PSMC5 (HPRD) [PMID 8598193]; PSMD10 (BioGRID) [PMID 26186194, 28514442]; PYGM (BIND) [PMID 15897875]; RAB5A (IntAct/BioGRID) [PMID 31980649]; RASGRP2 (BIND) [PMID 15897875]; RBL1 (BIND) [PMID 15897875]; RBMY1A1 (HPRD) [PMID 11149922]; RBMY1C (HPRD) [PMID 11149922]; RECQL5 (DIP) [PMID 18562274]; REL (BioGRID/HPRD) [PMID 8413269]; RELA (BIND/IntAct/BioGRID/HPRD) [PMID 7706261, 15013781, 15897875]; REST (BioGRID) [PMID 15197246]; RFC5 (BioGRID) [PMID 26344197]; RNF183 (IntAct) [PMID 32814053]; RPL10 (IntAct/BioGRID) [PMID 26496610]; RPP25 (IntAct) [PMID 32814053]; RPS4X (IntAct) [PMID 32814053]; RRM1 (BIND) [PMID 15897875]; RUSC1 (IntAct) [PMID 32814053]; RYBP (IntAct) [PMID 32814053].
GTF2B interacts with SAP25 (BioGRID) [PMID 16449650]; SAP30 (IntAct) [PMID 32814053]; SEM1 (IntAct) [PMID 32814053]; SERPINB1 (IntAct/BioGRID) [PMID 26186194, 28514442, 33961781]; SF1 (BIND) [PMID 15897875]; SLC1A2 (BIND) [PMID 15897875]; SLC22A2 (IntAct/BioGRID) [PMID 21988832]; SLC3A2 (BIND) [PMID 15897875]; SLC6A5 (BIND) [PMID 15897875]; SMARCA4 (HPRD) [PMID 11780067]; SMARCB1 (HPRD) [PMID 11780067]; SMARCC1 (HPRD) [PMID 11780067]; SMARCC2 (HPRD) [PMID 11780067]; SMARCD1 (HPRD) [PMID 11780067]; SMARCE1 (HPRD) [PMID 11780067]; SMURF1 (BioGRID) [PMID 23184937]; SNRPB2 (HPRD) [PMID 11149922]; SNRPN (HPRD) [PMID 11149922]; SP1 (DIP) [PMID 7824954]; SPATA22 (IntAct) [PMID 32814053]; SPI1 (BIND) [PMID 15897875]; SPPL2B (IntAct) [PMID 32814053]; SRA1 (BioGRID) [PMID 20398657]; SUPT5H (DIP) [PMID 18562274]; SUPT6H (DIP) [PMID 18562274].
GTF2B interacts with SYNCRIP (IntAct) [PMID 32814053]; SYT8 (BIND) [PMID 15897875]; TAF1 (BIND/HPRD) [PMID 9765293, 11780067, 12808131]; TAF11 (BioGRID) [PMID 9159119]; TAF9 (DIP/BioGRID) [PMID 7597030, 9611234]; TBP (BIND/IntAct/DIP/BioGRID) [PMID 1889091, 7671313, 8006019, 9054408, 9159119, 10619841 and 5 more]; TBPL1 (BioGRID/HPRD) [PMID 10220372]; TCEA1 (IntAct/DIP/BioGRID) [PMID 9305922, 10454562, 18562274, 27193682]; TCEA2 (HPRD) [PMID 8566795]; TCN1 (BIND) [PMID 15897875]; THRA (BIND/BioGRID/HPRD) [PMID 7609079]; TIMM44 (IntAct) [PMID 32814053]; TMEM41B (BIND) [PMID 15897875]; TNIP1 (IntAct/BioGRID) [PMID 25416956, 31515488, 32296183]; TP53 (BioGRID) [PMID 35831314]; TRAM2 (HPRD) [PMID 14612417]; TRIM28 (BioGRID) [PMID 33082525]; TRIM5 (BIND) [PMID 15897875]; TRIM6 (BIND) [PMID 15897875]; TRMT1L (IntAct) [PMID 32814053]; TSPAN32 (BIND) [PMID 15897875]; TUBB (HPRD) [PMID 11780067]; USP2 (IntAct) [PMID 32814053]; UVRAG (BIND) [PMID 15897875]; VCAM1 (IntAct) [PMID 22623428].
GTF2B interacts with VDR (BIND/HPRD) [PMID 15249124]; VSX2 (IntAct) [PMID 32814053]; WEE1 (BIND) [PMID 15897875]; WWP2 (BioGRID) [PMID 31048545]; YWHAE (IntAct/HPRD) [PMID 10449590]; YY1 (DIP) [PMID 7824954]; ZG16B (IntAct/BioGRID) [PMID 26186194, 28514442, 33961781]; ZNF488 (IntAct) [PMID 32814053]; ZNF829 (IntAct) [PMID 32814053]; ZPR1 (BIND) [PMID 15897875]; ZRANB1 (BioGRID) [PMID 35944360]; ZSCAN1 (IntAct) [PMID 32814053]; ZSCAN22 (IntAct) [PMID 32814053].
GTF2B is affected by zinc(2+) (IntAct) [PMID 10619841, 14681455].
GTF2B is in a complex with BRCA1 (CORUM) [PMID 9159119]; CCNC (CORUM) [PMID 9710619]; CDK8 (CORUM) [PMID 9710619]; CREBBP (CORUM) [PMID 9710619]; CTDP1 (CORUM) [PMID 15282305]; DDX20 (CORUM) [PMID 11149922]; DHX9 (CORUM) [PMID 11149922]; DRAP1 (CORUM) [PMID 9710619]; ERCC2 (CORUM) [PMID 9159119, 9305922]; ERCC3 (CORUM) [PMID 9159119, 9305922, 9710619]; GEMIN2 (CORUM) [PMID 11149922]; GEMIN4 (CORUM) [PMID 11149922]; GTF2A1 (CORUM) [PMID 2247058]; GTF2A2 (CORUM) [PMID 2247058]; GTF2E1 (CORUM) [PMID 9159119, 9305922, 9710619]; GTF2E2 (CORUM) [PMID 9159119, 9305922]; GTF2F1 (CORUM) [PMID 9159119, 9305922, 9710619, 15282305]; GTF2F2 (CORUM) [PMID 9159119, 9305922, 15282305]; GTF2H1 (CORUM) [PMID 9159119, 9305922, 9710619]; GTF2H2 (CORUM) [PMID 9159119, 9305922]; GTF2H3 (CORUM) [PMID 9159119, 9305922, 9710619]; GTF2H4 (CORUM) [PMID 9159119, 9305922]; KAT2B (CORUM) [PMID 9710619]; MED21 (CORUM) [PMID 9159119, 9710619]; PCSK4 (CORUM) [PMID 9710619].
GTF2B is in a complex with POLR2A (CORUM) [PMID 9159119, 9305922, 9710619, 11149922, 15282305]; POLR2B (CORUM) [PMID 9159119, 9305922, 15282305]; POLR2C (CORUM) [PMID 9159119, 9305922, 15282305]; POLR2D (CORUM) [PMID 9159119, 9305922, 15282305]; POLR2E (CORUM) [PMID 9159119, 9305922, 15282305]; POLR2F (CORUM) [PMID 9159119, 9305922, 15282305]; POLR2G (CORUM) [PMID 9159119, 9305922, 15282305]; POLR2H (CORUM) [PMID 9159119, 9305922, 15282305]; POLR2I (CORUM) [PMID 9159119, 9305922, 15282305]; POLR2J (CORUM) [PMID 9159119, 9305922, 15282305]; POLR2K (CORUM) [PMID 9159119, 9305922, 15282305]; POLR2L (CORUM) [PMID 9159119, 9305922, 15282305]; RPAP1 (CORUM) [PMID 15282305]; SMARCA2 (CORUM) [PMID 9710619]; SMARCA4 (CORUM) [PMID 9710619]; SMARCB1 (CORUM) [PMID 9710619]; SMARCC1 (CORUM) [PMID 9710619]; SMARCC2 (CORUM) [PMID 9710619]; SMARCD1 (CORUM) [PMID 9710619]; SNRPB (CORUM) [PMID 11149922]; SNRPB2 (CORUM) [PMID 11149922]; SNRPN (CORUM) [PMID 11149922]; TAF1 (CORUM) [PMID 2247058]; TAF10 (CORUM) [PMID 2247058]; TAF11 (CORUM) [PMID 2247058].
GTF2B is in a complex with TAF12 (CORUM) [PMID 2247058]; TAF13 (CORUM) [PMID 2247058]; TAF2 (CORUM) [PMID 2247058]; TAF3 (CORUM) [PMID 2247058]; TAF4 (CORUM) [PMID 2247058]; TAF5 (CORUM) [PMID 2247058]; TAF6 (CORUM) [PMID 2247058]; TAF7 (CORUM) [PMID 2247058]; TAF9 (CORUM) [PMID 2247058]; TBP (IntAct/CORUM) [PMID 2247058, 9159119, 9305922, 9710619, 10619841, 11149922 and 1 more].